# atms (antimeros)

Organism: Drosophila melanogaster
Source: TransmiR v3, ChIP-seq

Level 1: binding at a predicted promoter (22):
- dme-mir-4984
- dme-mir-375
- dme-mir-4980
- dme-mir-2489
- dme-mir-14
- dme-mir-4951
- dme-mir-10404
- dme-mir-252
- dme-mir-996
- dme-mir-4968
- dme-mir-4972
- dme-mir-282
- dme-mir-305
- dme-mir-986
- dme-mir-2493
- dme-mir-279
- dme-mir-10
- dme-mir-4962
- dme-bantam
- dme-mir-278
- dme-mir-308
- dme-mir-275
